Organism: Homo sapiens
Source: Alliance of Genome Resources disease annotations
Evidence codes: IAGP association of genotype and phenotype; IEP expression pattern

Associated genes (2):
- ELN (elastin): marker, IEP PMID:11683283
- IL1RN (interleukin 1 receptor antagonist): implicated, IAGP PMID:7927338

Further genes annotated to more specific terms (4):
RIPK1, CAT, CD40, CD40LG

Disease: lichen disease
Conditions in which there is histological damage to the lower epidermis along with a grouped chronic inflammatory infiltrate in the papillary dermis disturbing the interface between the epidermis and dermis. LICHEN PLANUS is the prototype of all lichenoid eruptions. (From Rook et al., Textbook of Dermatology, 4th ed, p398)
Identifier: DOID:8574
Synonyms: Licheniform Eruption; licheniform eruptions; Lichenoid Eruption; lichenoid eruptions
Parent terms: is a Papulosquamous Skin Diseases
Child terms with annotated genes: lichen planus (4)
